Organism: Xenopus tropicalis
Source: Alliance of Genome Resources disease annotations
Evidence codes: IEA electronic annotation

Associated genes (2):
- blm: implicated via orthology, IEA based on BLM (Hsa), Blm (Dme), Blm (Mmu), SGS1 (Sce), him-6 (Cel)
- nsmce2 (NSE2 (MMS21) homolog, SMC5-SMC6 complex SUMO ligase): implicated via orthology, IEA based on Nsmce2 (Mmu)

Disease: Bloom syndrome
A syndrome characterized by sun sensitivity, short stature, predisposition to the development of cancer and genomic instability.
Identifier: DOID:2717
Synonyms: BLM; BLM-RELATED CONDITION; Bloom's syndrome; Bloom-Torre-Machacek syndrome; BLS; BS
Parent terms: is a autosomal recessive disease; is a DNA Repair-Deficiency Disorders; is a Microcephaly, Growth Restriction, and Increased Sister Chromatid Exchange
